# isotype switching to IgA isotypes

Organism: Homo sapiens
Source: miEAA, miRPathDB GO Biological process mature

microRNAs (1):
hsa-miR-21-5p
